GO term: aspartate family amino acid biosynthetic process
Species: Arabidopsis thaliana
Database: Gene Ontology annotations
Description: The chemical reactions and pathways resulting in the formation of L-aspartate or any of the amino acids synthesised from it (L-asparagine, L-lysine, L-methionine, L-threonine and L-isoleucine).
Identifier: GO:0009067
Synonyms: aspartate family amino acid anabolism; aspartate family amino acid biosynthesis; aspartate family amino acid formation; aspartate family amino acid synthesis
Parent terms: is a amino acid biosynthetic process; is a proteinogenic amino acid biosynthetic process
Child terms with annotated genes: L-lysine biosynthetic process (11); L-threonine biosynthetic process (10); L-asparagine biosynthetic process (3); L-methionine biosynthetic process (15); L-isoleucine biosynthetic process (2)
Aspect: biological process
Evidence codes: IBA biological aspect of ancestor

Genes annotated directly (2):
- AK-HSDH II (aspartate kinase-homoserine dehydrogenase ii): involved in, IBA
- AK-HSDH I (aspartate kinase-homoserine dehydrogenase i): involved in, IBA

Further genes annotated to more specific terms (32):
- ATMS1 (Cobalamin-independent synthase family protein)
- AT1G33320 (Pyridoxal phosphate (PLP)-dependent transferases superfamily protein)
- HSK (homoserine kinase)
- ASN3 (asparagine synthetase 3)
- HMT3 (homocysteine S-methyltransferase 3)
- AK-LYS1 (aspartate kinase 1)
- OMR1 (L-O-methylthreonine resistant 1)
- AT5G11880 (Pyridoxal-dependent decarboxylase family protein)
- CRR1 (Dihydrodipicolinate reductase, bacterial/plant)
- AK3 (aspartate kinase 3)
- MTHFR2 (methylenetetrahydrofolate reductase 2)
- DHDPS2 (dihydrodipicolinate synthase)
- AT1G72810 (Pyridoxal-5'-phosphate-dependent enzyme family protein)
- CBL (cystathionine beta-lyase)
- AT3G14390 (Pyridoxal-dependent decarboxylase family protein)
- MS3 (methionine synthase 3)
- AT2G44040 (Dihydrodipicolinate reductase, bacterial/plant)
- MTO1 (Pyridoxal phosphate (PLP)-dependent transferases superfamily protein)
- AT1G50110 (D-aminoacid aminotransferase-like PLP-dependent enzymes superfamily protein)
- ASN1 (glutamine-dependent asparagine synthase 1)
- MTO2 (Pyridoxal-5'-phosphate-dependent enzyme family protein)
- DHDPS1 (dihydrodipicolinate synthase 1)
- MS2
- MTHFR1 (methylenetetrahydrofolate reductase 1)
- CARAB-AK-LYS (Aspartate kinase family protein)
- AT3G59890 (Dihydrodipicolinate reductase, bacterial/plant)
- AT1G14810 (semialdehyde dehydrogenase family protein)
- ASN2 (asparagine synthetase 2)
- AT3G53580 (diaminopimelate epimerase family protein)
- HMT-1 (Homocysteine S-methyltransferase family protein)
- HMT2 (homocysteine methyltransferase 2)
- AT5G21060 (Glyceraldehyde-3-phosphate dehydrogenase-like family protein)
